Organism: Saccharomyces cerevisiae S288C
Source: Gene Ontology annotations
Aspect: biological process
Evidence codes: IDA direct assay; IGI genetic interaction; IMP mutant phenotype

Genes annotated directly (3):
- HED1 (Hed1p): involved in, IDA PMID:16818607; IGI with DMC1 PMID:16818607; IMP PMID:16818607
- HST1 (histone deacetylase HST1): involved in, IMP PMID:16051752
- HST2 (histone deacetylase HST2): involved in, IGI with SIR2 PMID:16051752; IGI with FOB1 PMID:16051752; IMP PMID:16051752

GO term: negative regulation of mitotic recombination
Any process that inhibits or decreases the rate of DNA recombination during mitosis.
Identifier: GO:0045950
Synonyms: down regulation of mitotic recombination; down-regulation of mitotic recombination; downregulation of mitotic recombination
Parent terms: is a regulation of mitotic recombination; is a negative regulation of DNA recombination
Regulates: negatively regulates mitotic recombination
